Organism: Homo sapiens
Source: Harmonizome dataset GO Biological Process Annotations 2023
Set type: biological process
Association: gene-biological process associations from curated gene annotations
Measurement: association by literature curation

Genes (20):
GGTLC1 ALOX5 PLA2G5 MGST2 PLA2G4A ALOX5AP GGTLC2 GGTA1 PLA2G1B GGT7 GGT3P GGT5 GGT6 MGST3 LTC4S GGT2P GGT1 LTA4H GGTLC3 PRG3

Gene list: leukotriene biosynthetic process
The chemical reactions and pathways resulting in the formation of leukotriene, a pharmacologically active substance derived from a polyunsaturated fatty acid, such as arachidonic acid. (Gene Ontology, GO_0019370)
Link: http://amigo.geneontology.org/amigo/term/GO_0019370
